# one-carbon metabolic process

Organism: Canis lupus familiaris
Source: Gene Ontology annotations
Aspect: biological process
Evidence codes: IEA electronic annotation

The chemical reactions and pathways involving the transfer of one-carbon units in various oxidation states.

Genes annotated directly: involved in, IEA (6):
ALDH1L1, ALDH1L2, CA10, CA11, GNMT, SHMT2

Further genes annotated to more specific terms (10):
A0A8I3MZN5 A0A8I3S643 A0A8I3SBH2 MTHFD1 MTHFD1L MTHFD2 MTHFD2L MTHFR MTHFS SHMT1

Identifier: GO:0006730
Synonyms: one carbon metabolic process; one carbon metabolism; one-carbon metabolism; one-carbon transfer metabolic process; one-carbon transfer metabolism
Parent terms: is a small molecule metabolic process
Child terms with annotated genes: tetrahydrofolate interconversion (12)
